Relations of Homo sapiens CYTH2 in MSigDB transcription factor motif sets, through Pathway Commons

CYTH2 has its expression controlled by AHR; CRX; E2F1; ESRRA; GTF3A; MIF; RFX1; SP1; TCF3.